piRNA binding
Gallus gallus, Gene Ontology annotations

Binding to a piRNA, a Piwi-associated RNA, a 24- to 30-nucleotide RNA derived from repeat or complex DNA sequence elements and processed by a Dicer-independent mechanism.

Identifier: GO:0034584
Synonyms: Piwi-associated RNA binding
Parent terms: is a regulatory RNA binding
Aspect: molecular function
Evidence codes: IBA biological aspect of ancestor; IEA electronic annotation; ISS sequence or structural similarity

Genes annotated directly (3):
- PIWIL1 (piwi like RNA-mediated gene silencing 1): enables, ISS; IBA; IEA
- HNRNPU (heterogeneous nuclear ribonucleoprotein U): enables, IEA
- CNOT7 (CCR4-NOT transcription complex subunit 7): enables, IEA
